Disease: Vertiginous seizure
Species: Homo sapiens
Database: DisGeNET, all sources
UMLS: C0422855
Class: Disease or Syndrome

Score 0.3 or more (101):
ABAT ACAT1 ACHE ADCYAP1 ADORA2A ADRA1B AGT ALAD ALPL APEX1 APOE ATP7A BCHE BDNF CAT CCK CHAT CHRM1 CHRNA3 CHRNA4 CHRNA5 CHRNA7 CHRNB4 CLU ABCC2
CNR1 CRH CYP11A1 DRD1 DRD2 DRD3 FAAH FGF2 FOXG1 FOS GABRA5 GAD2 GAMT GNB3 GRIK1 HTR1A HTR1B IDH2 IFNB1 IL1B IL6 IMPA1 INS KCNA2 KCNJ11
KCNQ2 LEP LETM1 MECP2 MT3 NGF NGFR NOS1 NOS2 NPY OPRK1 OPRM1 OXT PAM PDYN POLG POMC PRKCD PTGS2 PVALB REST SLC1A1 SLC2A1 SLC6A1 SLC6A2
SLC8A1 SLC8A3 SOD2 SST SSTR2 CDKL5 SYN2 TBCD TCF4 TRH TSC1 TSC2 SLC30A1 MPDZ NRP2 SIGMAR1 PNKP GHRL RBFOX1 CNNM2 PLPPR1 SLC17A7 SLC12A5 MIB1 PIGM
HCN1

Score 0.1 to 0.3 (1):
ABCB1
